# Olf-1

Organism: Homo sapiens
Source: Harmonizome dataset MotifMap Predicted Transcription Factor Targets
Set type: transcription factor
Association: target gene-transcription factor associations predicted using known transcription factor binding site motifs
Measurement: association by computational motif search

Genes (9):
PRKG1 MIR196A2 LIMK2 ZEB2-AS1 ANKRD35 ARID1A MIR4540 LRRC4C CD79A
